GO term: dendritic tree
Species: Gallus gallus
Database: Gene Ontology annotations
Description: The entire complement of dendrites for a neuron, consisting of each primary dendrite and all its branches.
Identifier: GO:0097447
Parent terms: is a neuron projection; part of somatodendritic compartment
Child terms with annotated genes: dendrite (309)
Aspect: cellular component
Further genes annotated only to more specific terms: 309
Evidence codes: IEA electronic annotation

Genes annotated directly (1):
- ELOVL5 (ELOVL fatty acid elongase 5): located in, IEA
